Organism: Mus musculus
Source: TransmiR v3, ChIP-seq

Level 1: binding at a predicted promoter (70):
mmu-mir-702, mmu-mir-12185, mmu-mir-1191b, mmu-mir-3057, mmu-mir-1970c, mmu-mir-6927, mmu-mir-1956, mmu-mir-7673, mmu-mir-7666, mmu-mir-1970b, mmu-mir-3083b, mmu-mir-101c, mmu-mir-497b, mmu-mir-5136, mmu-mir-19a, mmu-mir-12197, mmu-mir-7671, mmu-mir-688, mmu-mir-26a-1, mmu-mir-8091, mmu-mir-3473c, mmu-mir-760, mmu-mir-5627, mmu-mir-8109, mmu-mir-6988,
mmu-mir-12188, mmu-mir-12202, mmu-mir-7022, mmu-mir-5104b, mmu-mir-92a-1, mmu-mir-1945, mmu-mir-23b, mmu-mir-8105, mmu-mir-12186, mmu-mir-7060, mmu-mir-18a, mmu-mir-6369, mmu-mir-12201, mmu-mir-5620, mmu-mir-24-1, mmu-mir-7040, mmu-mir-484, mmu-mir-7039, mmu-mir-19b-1, mmu-mir-16-1, mmu-mir-7012, mmu-mir-17, mmu-mir-20a, mmu-mir-12180, mmu-mir-27b,
mmu-mir-6374, mmu-mir-6236, mmu-mir-7085, mmu-mir-1902, mmu-mir-718, mmu-mir-7019, mmu-mir-130c, mmu-mir-1946b, mmu-mir-713, mmu-mir-7653, mmu-mir-12193, mmu-mir-5615-1, mmu-mir-138-2, mmu-mir-12192, mmu-mir-12178, mmu-mir-5119, mmu-mir-219a-1, mmu-mir-21a, mmu-mir-15a, mmu-mir-1893

Level 2: binding at a promoter supported by high-throughput data (334):
mmu-let-7a-1, mmu-let-7d, mmu-let-7f-1, mmu-let-7f-2, mmu-let-7g, mmu-let-7i, mmu-mir-101b, mmu-mir-103-1, mmu-mir-103-2, mmu-mir-106b, mmu-mir-1190, mmu-mir-1191a, mmu-mir-1192, mmu-mir-1249, mmu-mir-128-1, mmu-mir-1291, mmu-mir-1306, mmu-mir-130b, mmu-mir-139, mmu-mir-140, mmu-mir-148a, mmu-mir-148b, mmu-mir-151, mmu-mir-15b, mmu-mir-16-2,
mmu-mir-181a-1, mmu-mir-181b-1, mmu-mir-182, mmu-mir-183, mmu-mir-1839, mmu-mir-1843a, mmu-mir-1843b, mmu-mir-185, mmu-mir-186, mmu-mir-188, mmu-mir-1892, mmu-mir-1894, mmu-mir-1898, mmu-mir-191, mmu-mir-1927, mmu-mir-1929, mmu-mir-1930, mmu-mir-1931, mmu-mir-1933, mmu-mir-1934, mmu-mir-1936, mmu-mir-1938, mmu-mir-1943, mmu-mir-1947, mmu-mir-1949,
mmu-mir-1950, mmu-mir-1951, mmu-mir-1955, mmu-mir-1957a, mmu-mir-1958, mmu-mir-1967, mmu-mir-1981, mmu-mir-1982, mmu-mir-1b, mmu-mir-207, mmu-mir-210, mmu-mir-219b, mmu-mir-219c, mmu-mir-22, mmu-mir-25, mmu-mir-26a-2, mmu-mir-26b, mmu-mir-2861, mmu-mir-29b-2, mmu-mir-29c, mmu-mir-301a, mmu-mir-301b, mmu-mir-3058, mmu-mir-3060, mmu-mir-3061,
mmu-mir-3062, mmu-mir-3064, mmu-mir-3066, mmu-mir-3069, mmu-mir-3076, mmu-mir-3077, mmu-mir-3082, mmu-mir-3084-1, mmu-mir-3084-2, mmu-mir-3091, mmu-mir-3094, mmu-mir-3097, mmu-mir-3098, mmu-mir-30a, mmu-mir-30c-1, mmu-mir-30c-2, mmu-mir-30d, mmu-mir-30e, mmu-mir-3101, mmu-mir-3104, mmu-mir-3112, mmu-mir-3113, mmu-mir-32, mmu-mir-320, mmu-mir-324,
mmu-mir-33, mmu-mir-330, mmu-mir-331, mmu-mir-339, mmu-mir-340, mmu-mir-343, mmu-mir-345, mmu-mir-3473a, mmu-mir-3473d, mmu-mir-3473e, mmu-mir-3473f, mmu-mir-3474, mmu-mir-3535, mmu-mir-3569, mmu-mir-3572, mmu-mir-3618, mmu-mir-362, mmu-mir-3960, mmu-mir-3971, mmu-mir-423, mmu-mir-425, mmu-mir-491, mmu-mir-500, mmu-mir-501, mmu-mir-505,
mmu-mir-5098, mmu-mir-5100, mmu-mir-5101, mmu-mir-5106, mmu-mir-5113, mmu-mir-5114, mmu-mir-5116, mmu-mir-5121, mmu-mir-5122, mmu-mir-5123, mmu-mir-5125, mmu-mir-5128, mmu-mir-5130, mmu-mir-5131, mmu-mir-5132, mmu-mir-5133, mmu-mir-5134, mmu-mir-532, mmu-mir-546, mmu-mir-5616, mmu-mir-5618, mmu-mir-5619, mmu-mir-5621, mmu-mir-5622, mmu-mir-5623,
mmu-mir-5625, mmu-mir-6345, mmu-mir-6371, mmu-mir-6391, mmu-mir-6402, mmu-mir-6403, mmu-mir-6407, mmu-mir-6418, mmu-mir-6541, mmu-mir-664, mmu-mir-6769b, mmu-mir-677, mmu-mir-678, mmu-mir-687, mmu-mir-6897, mmu-mir-6898, mmu-mir-6899, mmu-mir-6900, mmu-mir-6902, mmu-mir-6904, mmu-mir-6905, mmu-mir-6907, mmu-mir-6908, mmu-mir-6910, mmu-mir-6911,
mmu-mir-6913, mmu-mir-6914, mmu-mir-6915, mmu-mir-6916, mmu-mir-692-1, mmu-mir-6920, mmu-mir-6921, mmu-mir-6922, mmu-mir-6925, mmu-mir-6928, mmu-mir-6929, mmu-mir-693, mmu-mir-6930, mmu-mir-6931, mmu-mir-6934, mmu-mir-6935, mmu-mir-6937, mmu-mir-6938, mmu-mir-6940, mmu-mir-6942, mmu-mir-6943, mmu-mir-6945, mmu-mir-6946, mmu-mir-6947, mmu-mir-6948,
mmu-mir-6951, mmu-mir-6952, mmu-mir-6953, mmu-mir-6954, mmu-mir-6955, mmu-mir-6956, mmu-mir-6959, mmu-mir-6960, mmu-mir-6962, mmu-mir-6964, mmu-mir-6965, mmu-mir-6966, mmu-mir-6967-1, mmu-mir-6967-2, mmu-mir-6968, mmu-mir-697, mmu-mir-6970, mmu-mir-6971, mmu-mir-6975, mmu-mir-6976, mmu-mir-6977, mmu-mir-6978, mmu-mir-6979, mmu-mir-6984, mmu-mir-6985,
mmu-mir-6986, mmu-mir-6987, mmu-mir-6989, mmu-mir-6990, mmu-mir-6992, mmu-mir-6993, mmu-mir-6994, mmu-mir-6996, mmu-mir-6997, mmu-mir-6998, mmu-mir-6999, mmu-mir-700, mmu-mir-7001, mmu-mir-7003, mmu-mir-7008, mmu-mir-7009, mmu-mir-7013, mmu-mir-7015, mmu-mir-7016, mmu-mir-7017, mmu-mir-7020, mmu-mir-7021, mmu-mir-7024, mmu-mir-7026, mmu-mir-7027,
mmu-mir-7030, mmu-mir-7031, mmu-mir-7034, mmu-mir-7035, mmu-mir-7036a, mmu-mir-7036b, mmu-mir-7037, mmu-mir-704, mmu-mir-7042, mmu-mir-7048, mmu-mir-7049, mmu-mir-705, mmu-mir-7051, mmu-mir-7053, mmu-mir-7054, mmu-mir-706, mmu-mir-7061, mmu-mir-7063, mmu-mir-7064, mmu-mir-7065, mmu-mir-7067, mmu-mir-7068, mmu-mir-7069, mmu-mir-7071, mmu-mir-7073,
mmu-mir-7075, mmu-mir-7077, mmu-mir-7078, mmu-mir-7079, mmu-mir-7081, mmu-mir-7082, mmu-mir-7083, mmu-mir-7084, mmu-mir-7089, mmu-mir-709, mmu-mir-7090, mmu-mir-7092, mmu-mir-7115, mmu-mir-7116, mmu-mir-7119, mmu-mir-719, mmu-mir-7219, mmu-mir-7225, mmu-mir-7236, mmu-mir-7237, mmu-mir-7238, mmu-mir-744, mmu-mir-7578, mmu-mir-761, mmu-mir-7647,
mmu-mir-7648, mmu-mir-7650, mmu-mir-7651, mmu-mir-7652, mmu-mir-7655, mmu-mir-7662, mmu-mir-7663, mmu-mir-7665, mmu-mir-7667, mmu-mir-7669, mmu-mir-7670, mmu-mir-7672, mmu-mir-7674, mmu-mir-7675, mmu-mir-7682, mmu-mir-7687, mmu-mir-7a-1, mmu-mir-8093, mmu-mir-8094, mmu-mir-8097, mmu-mir-8098, mmu-mir-8101, mmu-mir-8102, mmu-mir-8106, mmu-mir-8107,
mmu-mir-8108, mmu-mir-8112, mmu-mir-8114, mmu-mir-8118, mmu-mir-877, mmu-mir-93, mmu-mir-96, mmu-mir-9769, mmu-mir-98

Transcription factor: Nfya (nuclear transcription factor-Y alpha)
